Structure: Dpaap
Species: Caenorhabditis elegans
Database: Alliance of Genome Resources curated wild-type expression
Description: Embryonic cell of pedigree Dpaap.
Identifier: WBbt:0006634
Parent terms: is a body wall muscle cell from D lineage; is a embryonic cell; is a DLR muscle

Genes expressed here (4):
- fkh-2 (Forkhead box protein fkh-2): (Nematoda Life Stage, in situ reporter) PMID:11044397
- hlh-1 (Myoblast determination protein 1 homolog): (Nematoda Life Stage, RNA in situ) PMID:7607073
- pes-1 (Forkhead box protein pes-1): (Nematoda Life Stage, in situ reporter) PMID:8162851
- pha-1 (F-box domain-containing protein;FTH domain-containing protein): (Nematoda Life Stage, in situ reporter) PMID:7607088
